intracellular iron ion homeostasis
Caenorhabditis elegans, Gene Ontology annotations

A homeostatic process involved in the maintenance of a steady state level of iron ions within a cell.

Identifier: GO:0006879
Synonyms: cellular iron ion homeostasis
Parent terms: is a intracellular monoatomic cation homeostasis; is a inorganic ion homeostasis
Child terms with annotated genes: iron import into cell (2)
Aspect: biological process
Evidence codes: IBA biological aspect of ancestor; IEA electronic annotation; IMP mutant phenotype; ISS sequence or structural similarity

Genes annotated directly (12):
- abtm-1 (ABC transmembrane type-1 domain-containing protein;Iron-sulfur clusters transporter ABCB7, mitochondrial): involved in, IMP PMID:21464130; IBA
- aco-1 (Cytoplasmic aconitate hydratase): involved in, IBA; ISS PMID:12438312
- cisd-1 (CDGSH iron-sulfur domain-containing protein 2 homologue;Iron-binding zinc finger CDGSH type domain-containing protein): involved in, IBA
- frh-1 (Frataxin, mitochondrial): involved in, IEA
- ftn-1 (Ferritin): involved in, IMP PMID:15327944; IEA
- ftn-2 (Ferritin): involved in, IEA
- glrx-3 (Glutaredoxin 3): involved in, IBA
- iscu-1 (NIF system FeS cluster assembly NifU N-terminal domain-containing protein): involved in, IBA
- smf-1 (NRAMP-like transporter smf-1): involved in, IMP PMID:19924247; IBA
- smf-2 (NRAMP-like transporter smf-2): involved in, IMP PMID:19924247; IBA
- smf-3 (NRAMP-like transporter smf-3): involved in, IMP PMID:19924247; IBA
- T12D8.10 (BolA family protein): involved in, IEA; IBA

Further genes annotated to more specific terms (1):
- atp-1 (ATP synthase subunit alpha, mitochondrial)
